Organism: Candida albicans SC5314
Source: Candida Genome Database phenotype annotations

Genes whose perturbation gives this phenotype (1):
- PLC1 (phosphatidylinositol phospholipase C): repressible, heterozygous diploid, classical genetics PMID:16207920

Phenotype: utilization of nitrogen source: abnormal (arginine)
Parent terms: is a utilization of nitrogen source: abnormal
